Disease: osteogenesis imperfecta type 5
Species: Drosophila melanogaster
Database: Alliance of Genome Resources disease annotations
Description: An osteogenesis imperfecta that has material basis in mutation in the IFITM5 gene on chromosome 11p15.
Identifier: DOID:0110344
Synonyms: IFITM5-RELATED CONDITION; OI5; OI, TYPE V; osteogenesis imperfecta type V
Parent terms: is a autosomal dominant disease; is a osteogenesis imperfecta
Evidence codes: IEA electronic annotation

Associated genes (1):
- CG31678 (uncharacterized protein): implicated via orthology, IEA based on Suco (Mmu)
